ZINC00121334
Homo sapiens, DSigDB

Evidence: kinase inhibitor profiling, Roche panel

Targets (1):
- CLK4 (CDC like kinase 4): Ki 3.98107 nM
